Organism: Homo sapiens
Source: Enrichr library Jensen TISSUES
Set type: genes or proteins expressed in a tissue or cell type
Resource: http://tissues.jensenlab.org/

Genes (13):
ALB CD34 CD68 CREB3L2 ENO2 GALNT3 HBA1 INS NCAM1 PFDN4 SERPING1 TNFRSF8 TTC24

Gene set: Subcutaneous_tissue
